Organism: Homo sapiens
Source: Harmonizome dataset CCLE Cell Line Gene Mutation Profiles
Set type: cell line
Association: gene-cell line associations by mutation of gene in cell line
Measurement: gene mutation by hybrid capture sequencing

Genes (234):
AAK1, ABCA3, ABL2, ACSL6, ACVR2A, ADAM17, ADAM22, ADAM28, ADAMTS2, ADAMTS20, ADGRG4, AFF4, AKAP12, AKAP9, ALPK2, AMER1, APAF1, APC, ARAF, ARFGEF1, ARHGAP29, ARHGEF10, ARHGEF7, ATM, ATP11A,
ATP8B1, ATRX, AURKC, BAG6, BCL3, BMP2K, BMPR2, BRAF, BRD2, CACNA1F, CARD10, CARD11, CASP2, CCDC50, CCR6, CDC25C, CDH2, CDK18, CDKN2A, CDKN2B, CHD1, CLTCL1, CNTN5, COL14A1, COL3A1,
COQ8A, CREB3L2, CREBBP, CSF3R, CXCR4, CYP3A4, DBN1, DCLK3, DDR1, DIP2C, DLL4, DNAH8, DOCK3, EIF2AK4, EIF4G1, ELL, EP300, EPHA4, EPHA6, ERCC4, ETV1, EWSR1, F8, FANCC, FANCE,
FBN2, FES, FGFR3, FLNA, FLNB, FLT1, FMN2, FN1, FNBP1, FZD1, GLI1, GRIA3, GRK3, GUCY2C, HAPLN1, HDAC1, HDLBP, HECW1, HERC2, HMMR, HNF1A, HNF1B, HNRNPH1, HSP90AB1, HUNK,
IGF1R, IGFBP5, IKBKB, IL21R, ILK, ITIH6, ITPR1, ITPR2, KALRN, KDR, KLK7, KMT2C, KTN1, LAMA1, LATS2, LDHA, LETM2, LPP, LRP1, LRRK2, MAFB, MAML3, MAP2K6, MAP3K1, MAP3K14,
MAP3K21, MAP3K7, MAPK15, MAPK9, MAST1, MAST3, MAST4, MAX, MCF2, MLH1, MLLT3, MSH3, MTUS2, MYH10, MYH9, N4BP2, NCAM1, NCKIPSD, NCOA3, NEK3, NIPBL, NOS3, NOTCH3, NOTCH4, NPAP1,
NPR1, NPR2, NR1H2, NUP214, NUTM1, OBSCN, PAK5, PAK6, PARP1, PAX3, PAX5, PDE4DIP, PDIK1L, PDZRN4, PIK3C2A, PIK3C2B, PIK3C2G, PIK3CG, PIK3R1, PIP5K1C, PKHD1, PLCB2, PORCN, PREX2, PRKAA1,
PRKDC, PRRX1, PSEN1, PTCH2, PTPRU, PXK, RAD21, RAD50, RAPGEF2, RASGRF1, RBBP8, RELA, RICTOR, RPS6KA5, SETDB1, SGK3, SMAD2, SMG1, SOCS3, SOX2, SPEG, SPTAN1, STAR, STAT5A, STK31,
SULF1, TAF1, TAF15, TAF1L, TBX22, TCERG1L, TCF21, TCL1A, TET1, TEX14, TG, TGFBR2, TIAM1, TLR3, TNIK, TNRC6B, TP53, TP53BP1, TRIM37, TRPM8, TRPS1, TSC1, TTK, TTN, TWF2,
TYRO3, ULK4, UNC13C, URB2, VEGFC, VPS13B, WNK2, ZBTB16, ZNF668

Set: CL34
cell line derived from large_intestine (Cancer Cell Line Encyclopedia)
